Organism: Schizosaccharomyces pombe
Source: Gene Ontology annotations
Aspect: biological process
Evidence codes: IBA biological aspect of ancestor; IC inferred by curator; IEA electronic annotation; IMP mutant phenotype

Genes annotated directly (2):
- pha2 (prephenate dehydratase Pha2): involved in, IMP PMID:17622533; IEA; IBA
- SPOM_SPAC56E4.03 (aromatic aminotransferase): involved in, IC

GO term: L-phenylalanine biosynthetic process
The chemical reactions and pathways resulting in the formation of L-phenylalanine, the L-enantiomer of 2-amino-3-phenylpropanoic acid, i.e. (2S)-2-amino-3-phenylpropanoic acid.
Identifier: GO:0009094
Synonyms: L-phenylalanine anabolism; L-phenylalanine biosynthesis; L-phenylalanine formation; L-phenylalanine synthesis
Parent terms: is a aromatic amino acid biosynthetic process; is a erythrose 4-phosphate/phosphoenolpyruvate family amino acid biosynthetic process
